PIP3(18:1(11Z)/18:1(11Z))
Homo sapiens, Harmonizome dataset HMDB Metabolites of Enzymes

Link: http://www.hmdb.ca/metabolites/HMDB10154
Set type: metabolite
Association: protein-metabolite associations by manual literature curation
Measurement: association by literature curation

Genes (81):
PLCB1, CAVIN2, PIGT, CNGA4, PISD, ATP9A, PLCZ1, PIGH, PLSCR1, PIGF, PIGB, PLCH1, ATP11B, ATP8A2, PLCD1, ATP8B2, PIP4P2, ATP10D, ATP8B4, PLCB3, ATP11A, PITPNA, PLSCR2, PIGU, ATP10B,
PTDSS2, PLCH2, PLCD4, PITPNM3, PLTP, PLCB4, TPTE2, PITPNM1, PIGO, PIGN, PLSCR5, ATP11C, PREX1, PIGZ, ATP8B3, PITPNB, PLCXD1, ATP8B1, PIK3CG, PLCB2, PIK3CD, ACAP1, PIGM, PIGL, PIK3CA,
PIGQ, PLA1A, ATP8A1, PITPNC1, PIGG, PLSCR4, ATP10A, PIGX, PIP4P1, PIGW, PTDSS1, PIGC, PIGV, PLCXD2, ASAP1, PIK3CB, PIK3C3, PIGA, PLCD3, PTEN, PIGS, PLCXD3, PLCE1, INPP5D, PLCG2,
PLEKHA8, PITPNM2, INPPL1, PLCG1, PIGY, PLSCR3
